Bysl
Mus musculus, miEAA, miRTarBase mature

microRNAs (8):
- mmu-miR-1195
- mmu-miR-139-5p
- mmu-miR-3082-5p
- mmu-miR-3089-5p
- mmu-miR-5135
- mmu-miR-665-3p
- mmu-miR-759
- mmu-miR-804
